Organism: Homo sapiens
Source: Harmonizome dataset Pathway Commons Protein-Protein Interactions
Set type: interacting protein
Association: protein-protein associations from low-throughput or high-throughput protein-protein interaction data
Measurement: association by data aggregation

Genes (85):
COPG1, CYLD, COPZ1, HSPA1B, S100A9, PKM, TLE2, WDR26, PKLR, CNOT2, TLE1, DLAT, RBM14, IGBP1, RANBP2, TCF7L2, TCF7L1, OBI1, BACH1, RANGAP1, COPB1, ACTG1, UBA2, WDR82, CCNB1,
TRPS1, KLC1, FLOT2, CNOT11, HINFP, MYC, WDCP, ARCN1, RBMX, LEF1, AHCYL1, PPM1G, CNOT3, SMAD1, ALYREF, UBC, SMAD4, MAX, UBAP2L, TAF1, DDX17, RPS14, PIN1, APP, KPNB1,
SEC24A, RPLP0, SHANK2, SIX3, SKI, HNF4A, TLE5, CUL4B, XIAP, SRXN1, PABPN1, GRWD1, TBC1D4, CCP110, SIX4, UBD, HDAC1, NLK, CNOT12, PASK, COL1A1, ANXA1, CDK1, SMU1, DTL,
ZNRD2, CEP97, NDRG1, DHX15, DDX41, FOXG1, FAM222A, DDB1, FAM222B, DAB2

Gene set: TLE3
transducin-like enhancer of split 3. This gene encodes a transcriptional co-repressor protein that belongs to the transducin-like enhancer family of proteins. The members of this family function in the Notch signaling pathway that regulates determination of cell fate during development. Expression of this gene has been associated with a favorable outcome to chemotherapy with taxanes for ovarian carcinoma. Alternate splicing results in multiple transcript variants. Additional alternatively spliced transcript variants of this gene have been described, but their full-length nature is not known. [provided by RefSeq, Sep 2013] (NCBI Entrez Gene Database, 7090)
Link: http://www.ncbi.nlm.nih.gov/gene/7090
